Organism: Mus musculus
Source: MSigDB 2026.2.Mm, tumour phenotype ontology

Members (5):
Cdx2, Pkd1, Pten, Stk11, Trp53

Gene set: MPT_INCREASED_HAMARTOMA_INCIDENCE
greater than the expected number of benign focal malformations in a specific population in a given time period; results from faulty development of an organ, and is composed of an abnormal mixture of tissue elements, or an abnormal proportion of a single element normally present at that site
Exact source: MP:0010306
